Organism: Homo sapiens
Source: Harmonizome dataset Heiser et al., PNAS, 2011 Cell Line Gene Expression Profiles
Set type: cell line
Association: gene-cell line associations by differential expression of gene across cell lines
Measurement: gene expression by microarray

High expression (1867):
CNKSR2, MOXD1, MAGEA8, ACTG2, ZP4, CLLU1-AS1, ITFG2, SYCP2L, DHX34, MDN1, PLPP7, TMEM14B, DFFB, YY2, PEX10, HSD17B6, OR2S2, SLC39A12, SLC27A6, HSP90B2P, GFOD1, PASK, TAGLN, ERC1, IBSP,
B4GALT7, PPBP, MAK, RAD54L2, LRRC47, SIRT5, TMEM160, AARSD1, PAK1IP1, RNGTT, PYCR3, TMEM14C, TSPAN2, MRPL54, FBXL4, QPCTL, TRIM59, FETUB, PRSS12, ABCF1, CHML, SLC6A17, RLN3, NPHP1, SLC39A10,
OPRK1, CHMP2B, PXT1, DNM3, RAD51AP1, GPRIN1, IGFL1, ADIPOR2, RND2, CASQ2, COQ3, XPO6, ZBTB48, NEDD9, GRM2, EMG1, HPRT1, PIGM, TREML4, MTAP, EEF1AKMT1, PRPS2, ATP11A, OR1L1, MRPL14,
IGLV1-51, HYCC2, CCDC124, OFCC1, EXO1, IL18BP, OR2V2, SMURF1, WDR73, DKC1, DMP1, GPR3, HAP1, PARN, FANCC, PSG11, PSG3, VKORC1, RAB36, IMPG2, CLDN10, HPS5, IL33R, RHOJ, CHRNA3,
FREM3, AGK, OR5J2, CFI, B3GALT6, SMARCA5, UBE3C, PSG8, SRF, ELN, NEK4, NPAT, GARIN3, USP31, SCHIP1, MUC8, DNAJC11, TBC1D7, A4GNT, KIF6, RYR3, UNG, USP12, IFT56, RPP14,
MAP3K7, RNF150, TRAPPC6B, COL22A1, PRAMEF2, DEFB108B, TTC13, ACTA2, ALOX5AP, SPAG6, BAIAP2L1, LRIT2, TCF20, UBE2J1, FRMD5, GKN2, MTO1, IGLV9-49, PSG9, MBD3, G6PC2, NOL9, COL4A2, CDC50A, MYH16,
RNF121, KCNMB1, RRN3, OCIAD1, KRTAP4-3, IGKV2-24, BCL2L2, CEMIP2, ABCE1, KCNS2, RFPL4B, IGSF8, PROK2, SETD3, TREML1, KCTD14, MICAL3, CCDC107, GAP43, ZSCAN23, PIGA, CDKAL1, CCNC, LIF, ZNF276,
SLC36A4, TAGAP, H2BW2, PRDX4, SAE1, HCCS, ST6GALNAC5, PCDHB15, RPP40, CCDC9, ANKRD31, PSG6, RHEBL1, ASB9, MCOLN2, PTS, LYPD5, MYOZ1, ADRA1B, RBM15B, NUP153, USP4, ADAM21, B3GAT3, USE1,
NT5DC3, RNF7, EIF1AX, CDY2A, FCER1A, DCP1B, LMOD1, CD300E, TBCCD1, TPMT, LDOC1, SLC25A19, SSU72, HNRNPC, CNTNAP3, AGTPBP1, BUD13, ULK4, TMED9, PCLO, OR4K5, OR6C4, NFKBIE, TMEM179, USP44,
SYT10, SPEG, SMS, BMP10, TULP3, TRDMT1, TBC1D22B, NUMBL, CRYAB, TSPAN17, MAGEB16, CYP3A43, LILRB4, CCHCR1, PREP, TBX20, OR2T4, DCAF1, RNF8, MMP9, CCDC57, PCDHA1, TNFRSF10D, NCR2, SPAG11B,
RBBP8, RARS2, SYNE1, DUSP3, FCGBP, C1QTNF1, ICMT, MRGPRX3, SLC2A3, MTM1, BMP6, ZRANB3, SUV39H2, GTPBP6, CRYGD, KRT75, CACNA1B, MMP7, TMEM71, PDE1C, FRYL, LRFN1, LCP1, WDR91, ARMC3,
SOBP, IGLV5-52, TCF19, RGS9, CDY1B, MRPS33, ADGRF5, USP36, CD1B, TUBGCP3, IL1R2, RFC4, CREB3, RNASE3, TTC23, SMC5, NRM, CNTNAP3B, FBXL21P, KLF17, NPLOC4, CD83, COX7A2, DCPS, FNDC7,
INTS12, RGS7, OR5L2, AP2S1, SYNCRIP, TLX1, BCR, AP4S1, CEP78, RNF182, ARGFX, FOXJ1, CCL7, IL18R1, AGBL3, SFT2D3, FKRP, HLA-DOB, PPCDC, CCNL1, LZTFL1, PIGW, SERPINA3, AMBN, PLS3,
GFI1B, OR5H15, DNAH1, MIP, ZNF283, ZNF354B, NEU2, OTUD4, TBC1D23, ZNF483, FKBP6, ELOVL4, DPY19L2P1, RNMT, ATP13A3, OR4D1, PMCHL2, OR13C5, CSPG5, ABCF2, SDHAF3, BEGAIN, ABCA5, CCNQ, VAV1,
LRRC8B, CASP8AP2, STAG1, ANAPC10, OR4F3, SGCA, ARSH, CYB561D2, CTXN3, TEAD4, RAD52, FANCE, OR2L8, DEFB118, VPS13A, ADCK2, IL2RA, CYP2G1P, ZNF454, HMGN3, SLC19A3, NKX2-5, RBMY1A1, RASSF4, MED20,
NLN, TMEM52, OR10G8, SCN9A, LPP, CFAP74, OCM, POU4F1, AKR1D1, RHBDF2, CRIPTO, PRKCZ, KRTAP9-8, NOL8, C1QC, GSK3A, ABHD5, ADGRL4, GCNT2, RIPK2, ANKRD10, DUS1L, HAMP, COL4A1, CES3,
KLHL15, EXOSC5, PGBD1, NXF1, FZD2, CLCF1, SAMD4B, CRYBB2, CBY1, BMP2K, SRPRA, OTOP1, OR7E85P, DCLK3, CCDC144A, DEFB1, SUPT3H, SUPT16H, CCDC71, MBIP, KLHL18, EXOSC9, DEFB106A, ISCA1, MYO7B,
PRMT5, H1-1, CDK2, CMTM6, TMOD2, ALKBH8, NINJ2, PDCL3, PAF1, RBBP6, IFT88, IL32, SSBP1, ARMC8, DNAJB8, OR4F5, CHSY1, FGF7, CORO6, ATP6V0A1, PTCHD3, GZMH, EIF4A2, OR1E1, TNF,
TNNC1, CIDEC, OR2T27, CETN2, NUP54, BCAN, RER1, RASGRP3, ABL2, ESM1, PHLDB1, CALML6, PSG2, IL17RD, ABCD1, POLA1, NHEJ1, HACE1, PCDHB4, CMTM7, USP37, DUSP23, REXO1, RFT1, NOL7,
MTNR1A, TAF4B, OR11G2, OR7E5P, DGCR8, TLCD4, HYAL3, TRIM64, TMED1, ZNF132, OR5H6, WDR77, SYK, OR2J1, PRAMEF11, TLCD5, PUSL1, ZNF367, NARF, MID1, NGFR, KRTAP12-4, PPY, TRIM48, OR1S2,
CHD5, NF2, E2F3, MON1A, PTPRB, KCNIP4, BEX5, UPF3B, HPS4, DEFB104A, GTPBP4, ROPN1L, LYPD1, EFTUD2, ARHGAP25, LCA5, GJA5, OR11K1P, RPP38, ALG3, ZNF404, APLN, TBCD, H2AC8, SMARCB1,
PXDNL, ALDH1B1, INVS, CHRNA5, TRGV11, IGLV8-61, HYDIN, GRK6, KLHL21, DMWD, COL11A1, OCRL, PRAMEF17, USP38, CAMSAP1, BTN2A2, TNPO3, MARCO, COL8A1, CDR2, GPRIN2, OR51H1, CEACAM4, NDUFA6, OR6C6,
OR6P1, IGLV1-36, NUP205, PSPC1, ALG9, XPO5, COG1, SNX19, GOSR2, BET1L, LSM6, CWF19L2, MEA1, MED29, CR1L, DOP1A, THAP3, SMOC1, IRGQ, DAND5, NPTX1, H4C1, SRPK1, SLFNL1, ADAMTS3,
MRPL50, MBTPS2, OLAH, PARL, MTHFD2L, SPTLC1, GPR17, MKRN3, OR7E19P, TRIM14, PLSCR2, DARS1, PSME3, SLITRK4, KPNA4, ZNF519, DEFB107A, FAM106A, FGF17, PSG4, SDCCAG8, TMEM101, RFPL2, RFPL4A, PSMC3IP,
MOBP, HEATR5A, CDC37, SLC25A14, TEX264, THOP1, AQP12B, SDSL, ARMC10, OR5B21, CDC5L, GMPS, PBOV1, CTRL, CD160, STX11, HYI, NKRF, DLEU1, TUBG1, DUXA, RRP9, IL24, TNN, RPA2,
SEL1L2, EID2B, NUP214, AGTR1, ZSCAN12, GNL3, GABRE, OR4A5, NSMCE1, ARRDC4, BRCC3, DPH2, NAGA, TIMM8B, KIF27, B3GAT2, NFATC2IP, KRTAP3-2, PGM3, SLC37A3, OPN1LW, CRMP1, SAT1, GSTA5, CYB5R4,
KRT9, PPP4R1, QSOX2, PUF60, NOBOX, CPA1, HABP4, LEFTY2, MTMR7, TMEM161A, RUNDC1, PAX8, CCDC144BP, ODAD2, HGS, ANKRD26, BYSL, PCDHB6, IMMP2L, H2AC13, DNAH17, ANKRD18A, SPSB2, SOSTDC1, SH3GL3,
CAPN10, OBP2A, HEATR1, SYPL2, PRSS16, EPM2A, RPS10, DUS4L, ABTB2, TREM1, SKIC8, ACOXL, SNRPA1, EXT2, DPM3, SSRP1, FGF9, LAMA1, ELOVL7, FNDC1, MYO3B, SHE, CCN2, TTLL4, TTN,
MTMR6, SLC25A20, CRYGS, QRSL1, LTA, MEGF8, CD3G, DEFB124, CUTC, RPL7L1, IL23A, RANBP6, MANSC1, TM6SF1, SMPD4, GAD1, NKIRAS1, CDCP1, MCM3, UNC5D, HMBS, RPS6KA3, GATAD2A, DEFB103A, OGFRL1,
RBM17, POLR1C, FN1, RRP1B, CHRDL1, ZNF121, TMPRSS7, HSD17B12, NDUFA9, UBE2G2, CEP170, HIRA, NCBP1, LRRN3, ZNF142, DNAI7, SPP1, LGR5, MANEA, DFFA, NOC2L, SLC10A3, CLTRN, MGAT1, GFAP,
ARHGAP20, APOO, GSTA1, CDKN2A, ZNF37A, CYP24A1, PRPF18, SLC19A1, NT5DC1, SNRPD2, GABBR2, PRR9, MYL3, HSP90AB2P, PSG1, RPL27, WDR6, TM2D3, GLOD5, DDX47, APPL1, SEC23A, DCP1A, ISG20L2, GLO1,
NUS1, ATG5, SLC71A2, MC2R, AFG3L2, CR1, EIF4A3, ROPN1, MARCHF2, UIMC1, ARMC6, DYNC2I1, IFNA1, PLK4, LEF1, BDH2, CALB2, CSF3R, TNP2, ZNF326, LRRC28, NOCT, TMEM187, CYP1A2, WNK1,
RPS6, CLEC5A, DNAH7, DIO3, MYL9, OBP2B, TMEM115, ACOT9, FOXM1, FAM24A, PRKAA2, RPS4Y2, STRN4, GSTA2, MDC1, LYSMD4, FAM111B, SPRYD4, DVL1, GPR42, PVR, CHI3L1, CLDN12, TEX28P1, CYRIB,
IRAK1BP1, DDTL, HSP90AB1, SLC35F2, GOLGA8G, INTS7, F13A1, DEFT1P, OR5B17, ATAD3A, KLHL9, LOXL3, LIG4, TEX10, CCR3, DDX10, SLC32A1, IRF8, ZNF714, GLDC, DRC10, CNOT10, F2RL3, ADD2, GJB4,
KRT17, CCR2, ARRDC5, NIPA2, KATNB1, H2AC14, DEFB126, TAP2, IGLV11-55, OR5L1, IGLV2-23, NOL6, CEP164, CAB39, NME7, TRPC3, PTPRK, RIF1, CGGBP1, GABRP, ALG10, DDX11, LIN7C, GDI2, CPSF2,
SAP30BP, YRDC, CACNB2, ZNF502, SECISBP2, OR2Y1, OCIAD2, SEC14L4, ARIH2, TRMT11, TNNI2, STAG3, TCN2, OR4F4, EPC2, TMPRSS12, CD274, ABHD14B, KLHL33, UGT8, SLC60A1, POLR2H, HSFY1, NMU, RNASE13,
IQCF1, TATDN2, FHL1, MAP7D3, NAV3, OR5T2, TJAP1, CNPY1, PDGFRL, SMARCC1, SPAG8, ATG9A, HRH1, MRPS17, VENTXP7, FBXL14, OC90, MT4, DHX8, CA9, VPS25, PALB2, CD8B, SLC35F4, ERCC4,
PCSK6, TIGD5, ITPRID1, COQ10B, MAFG, RTL8A, FUS, SPAG11A, TNFRSF25, KHK, TMTC2, DNAJC5B, NEFM, LY6G5B, NKIRAS2, NAT10, TUBGCP5, PKP2, YME1L1, OR7D2, GFPT2, CDC7, PGC, ZNF501, OR2T8,
SLC25A37, PSMD2, IL4R, HSP90AB6P, CLASP2, MBL2, OR2T6, MORN3, DDX52, OR2A2, GNAL, GPR4, PMS1, AGPAT5, TOP3B, ZNF77, CYP46A1, SLMAP, SRL, CABYR, ACTR3B, NUP85, FARSB, MXRA7, OR2T10,
POFUT1, CHRFAM7A, CAT, OR2G6, SPARC, TSPAN18, TAF11, DBR1, ELF4, CCDC73, PGRMC1, GABRA5, CDH5, ITGA1, KCTD19, SNAP91, SPRR2F, FLT4, ZKSCAN2, CYYR1, AMY1A, GLMN, MORN1, POLD3, APEX1,
GLI2, TNFRSF10C, TLR1, KRTAP4-12, XKR4, LAMA4, POLR3F, APOM, PRELP, MT1G, DYNC2H1, SPINK9, CIB2, SLC35B2, THBS1, IDS, SLC25A5, CP, MEF2B, TDRD6, MAP3K6, TMEM17, DPY19L2, JRKL, ZNF33A,
SLC28A3, IGFL4, ASMTL, KRTAP10-3, NMT1, GTF3C3, SCN2B, RGS21, NAP1L3, NPTX2, STX17, SLC71A3P, CYP4A11, AMD1, SMO, API5, AKR1C8, RNASE10, IFRD1, BTN1A1, ZNF391, MARS2, SAMD13, HOMER3, VWA3B,
LMX1A, CLK4, UGT2A3, RASA2, CLTA, FAM3A, MELTF, ROPN1B, DHRS7B, ASPHD1, ISL1, PPP1R3E, LAT2, LRRC3, SLC4A7, CST11, CLP1, KRT42P, PDLIM7, USP53, ACTN3, NOG, CYP17A1, IL17RA, SLC25A21,
MS4A3, PIGX, RIOK1, SBDS, ZNF623, EDN1, OR5H1, OR9A4, BRMS1L, IGLV3-9, TFRC, ZNF354C, DDX18, KIF26A, MCM7, OR2H2, AASDHPPT, ABTB3, OR5K3, COPA, SPIN1, RLN1, DNAH12, ZNF282, ST7L,
ESS2, STAG2, MFHAS1, THAP7, POM121L2, GNAZ, POLR1G, CLCA4, CD72, PAX6, IGLV3-16, IGFBPL1, DLG1, PDCD1LG2, HSPE1, OR2T2, KRTAP20-2, TLR6, CCN1, GK, PRMT2, SFRP1, ELAVL2, MAGEB5, CDYL,
NPHS1, SNRPC, SLIT2, DHX36, SLC5A9, CCNK, TRDN, TMEM78, LARS2, FER1L6, DCTN5, RNF40, TCEAL5, PLXDC2, LMBR1, CUL5, TRIM61, NUDT5, THOC1, MAP7D2, CDC123, DHRS7, GHDC, IGFBP7, OR4M2,
SPATA8, BOLA2, OPA3, SPOCK2, NDUFB3, EN1, MKNK1, PDC, TXLNB, KRTAP4-4, RPTN, ITGB3, MPP3, NCOA7, ARF4, SLC25A15, MCF2L2, CABP5, ABCC10, LUC7L2, RBMY1D, KIF5A, CNOT9, ALKBH3, MAPKAPK3,
LRRC36, MRC1, CDH2, SLC9A4, CAMK1D, GTF2B, NDUFS5, MYL4, FANCB, SF3B1, LSM4, GBP7, MCHR1, FOXE1, GTF3C6, LGALS14, ZDHHC5, LYZL1, CMA1, REPS2, ZNF654, TPM1, SEC61B, WNT7A, RPAP2,
PDHA1, CLPTM1L, RFC1, ANAPC11, RTL8C, KATNIP, LAMB4, SEC13, STX19, TMEM61, SLAIN2, ZNG1C, IGHG2, CDCP2, TAGLN2, DCLRE1A, SLC68A1, GJA8, BNIP1, MCAM, DPPA3, SPTY2D1, MGAT5, TMEM145, ITGB6,
GAL, BORCS5, ATAD3B, PNMA6B, DIAPH3, LIX1, LYRM4, PPIL3, GTF3C1, CPXCR1, GPATCH4, BMS1, NUP155, TSPAN11, EIF2B1, H1-6, MIB2, ZNF229, DDT, STAC2, KRTAP3-1, ATG16L2, OR4N4, NENF, PANK4,
ZNG1A, SNTG2, DNTTIP2, HIGD2A, OR4C45, KCNC4, CCDC136, TSLIG3C, RSU1, SEMA3B, ITGB1, PDZK1IP1, ANKRD2, ARL5A, KIR3DL2, FUT7, ASCC3, MYEOV, MMP10, SENP5, BIRC2, RASSF2, HDHD5, ZNF561, LGALS7,
FAT3, FH, DUS3L, PRAMEF19, CDR1, FOXB1, KCNK3, DNAJB11, RMI1, ORMDL1, GNAT2, PEX26, ZFP57, CHD8, OR2L3, DEK, ZNF557, RAB3B, MRPL34, TAFA3, GCNT7, SPATA19, KRTCAP3, TMEM42, INTU,
HEPH, UBL4B, NLRP9, CD180, CYP11B1, LRRC8C, ATRNL1, NGRN, PRR3, PTDSS1, RBMX2, RNF215, SUMO3, TSPAN8, CFAP65, PRELID3A, EIF2S3, TMEM47, AADACL4, DENND11, BCORL1, A2M, MIPOL1, SMAP1, FBH1,
TCF7, GPX6, MYSM1, VN1R2, SPATA17, SEH1L, PIH1D2, MAOB, DUSP9, ABHD13, ARHGAP11A, OR5B3, MRGPRG, MAP3K15, LGMN, USP45, B4GALNT3, ZIM3, ASNSD1, NEIL2, LRRC8E, MCM6, BSX, LEMD2, LRRC57,
TCL1A, ACOT7, ADAMTSL2, DOCK4, ZNF22, CD164L2, S100A5, C1QL4, LARP7, MCM10, PGS1, OFD1, ARL6IP6, EML1, MT3, AQP7P2, PBRM1, UBE2J2, TUSC3, SCG2, PEG3, ZCWPW2, ARL5B, H2BC14, ASB12,
CCL5, MOSPD2, STK38L, TLE1, PSMB5, PPP1R9A, SSH1, EZH1, ATP5MC1, ERCC2, NUP58, TTC4, HMGN4, COL23A1, TCP10L3, PLCZ1, TOMM40L, UGT3A1, CCNE2, PRRG4, RHEB, ZNF487, TRIM52, TRRAP, RABAC1,
DRGX, RASGRP1, CFC1, ZNF431, CTRB1, ZMYM5, RAI14, GNB1, KRTAP10-9, OR4Q3, ZNF169, OR1N2, CDC6, AFAP1, PIK3C2A, DEFB110, GLYATL2, SLC35F1, PCDH18, CD58, FMN2, RAB40B, TFDP1, WHR1, EIF4E,
TAS2R5, OR2T3, PFN2, GMEB1, TFDP2, STYX, WDR3, GNAI3, ATG4D, MAPK1, EIF5B, SOD3, KIR2DL4, IFNA10, MARCHF4, DLL3, ZNF682, MRPL36, SS18L2, FXN, RANBP1, PWP2, CDK3, FAF1, ZKSCAN4,
SLC34A2, EXOSC7, DHX30, LILRA6, KRTAP23-1, FAM74A4, TTLL13, M6PR, SETD2, KRTAP4-2, TRAF1, RPL39, OR51B6, OR4C46, OR10A3, ABT1, YOD1, PRY, MYF5, GTPBP10, SCGB1C1, OR6C1, FGF2, CC2D1B, NACAD,
FBXL15, TMEM39A, DHRS12, PRIM2, GPX1, UBTF, ATAD3C, SLC6A2, SGTA, SERPINE2, KLHL29, CCR8, MAP3K13, PJVK, DAD1, CLCC1, LRRC4B, IGHV1-69, DTNBP1, RANBP17, CCDC39, OR6C68, DAG1, TTC19, IL9R,
ZSWIM7, FMO1, ARL6, SEPTIN1, NOLC1, FHAD1, EPB41L2, CEP295, BMX, STXBP3, GOLT1B, FAM135A, SPATA21, PSMD12, BET1, BRSK2, KRABD2, GBX2, TAS1R3, SMPDL3B, DNAJB6, ANAPC1, DAPL1, L3MBTL4, EIF3J,
PUM3, DRD5P2, BMP8A, NT5DC2, DGKK, ZNG1B, AURKAIP1, PCGF6, SOHLH1, POLR2J, PNMA1, ZC3H8, PLA2G5, SPN, CLEC4M, CD109, MLX, GPATCH8, ZIC4, TOR1AIP1, KRTAP1-5, KLF16, NKAPL, UGT2A1, ITGAD,
RHOXF2B, ETS1, CCL17, QRICH1, PYGL, SSX2IP, METTL6, UBAP2L, ZNF57, ELMOD2, MEGF6, RPL29, KRTAP10-1, USP1, AFG2A, ASMT, BTNL8, H2BC9, NSD1, OR10G7, ASB18, MRPL51, ZNF629, WNT6, MRPS12,
PKN1, HP, HPSE, CD320, OSGEPL1, DAPP1, TTBK1, TCP11L1, OR2T11, OR2T35, USP43, CSRP1, CLPB, PRKX, TRAPPC4, POPDC1, GLRA4, ATP6V1F, FBL, IL1RAP, MLF1, PDLIM5, ARL13B, ENDOD1, GPR148,
KRTAP19-2, UTP15, GIMAP6, TSSK1B, GPR176, PSKH2, SCML1, TAS1R2, PAICS, B3GALNT2, PPP2R3C, HTR1A, TMEM185B, LCN12, PRPF38A, SPRED3, NUDT10, UBE2A, GDF1, ARHGEF7, AGBL1, PHF6, SACK1B, CD209, LEMD1,
CCDC86, TYW3, MRTFA, SH2D3A, ALOX12, MCM5, OR2T1, RCL1, ANXA5, ITGA2, CDC25A, DMRTC1, TMEM138, PLCXD1, XCL2, CCDC38, TRBV3-1, STAT3, BBX, NLRP6, DNAJB2, LOXHD1, PARD3B, CNOT7, DAZ2,
SVOP, TLR10, GLRX5, PFDN6, RANBP9, POMT2, S100A13, LAIR1, GTF2H3, SLC18A2, EI24, TTTY6B, NAB1, RNF26, CTNNB1, PTGFRN, PRDM12, SULT1C3, THUMPD1, POGK, FSTL1, ZNF660, CDKL1, ZW10, OR2T33,
IFT57, ECT2, OR10H5, LTB4R2, OR52E4, CD300C, CYP4A22, PPP1R2, CBL, BICC1, OR2AJ1, FAM76B, ASB10, DEFB123, SCAMP3, YIF1A, UBE2F, CCDC137, TXNDC11, ARC, PYY2, USP19, SPIRE2, MCOLN3, NFYC,
SSR3, POP7, UHRF2, EEF1E1, FAM86B1, SCLT1, TNP1, CSN1S1, IMP3, GAS1, QSER1, UPF2, GTF2E1, KRT8P12, GPC4, STAM, VGLL2, HIVEP1, CEP152, SLC25A26, OR2T34, FSD2, ING5, RGR, GREM2,
TMEM132C, TTC5, ATP2A1, TPSAB1, UFD1, ZNF621, ATP5PD, DOK3, STOML2, WARS2, TUBE1, SUPT5H, SP140, TMEM40, HSD11B1L, MRPS18C, HSPA4L, RPL22, BDNF, IKBKG, ADCY3, HSD17B10, SUMO2, DDX31, UBP1,
RPS4Y1, CUTA, OR5D16, LYAR, TMEM132B, CLDND1, BAP1, DEFB115, FAM87B, LINGO4, RAB19, ZNF777, ATG10, ILKAP, ABCF3, SLC2A7, RAB40A, MYH7B, NUP160, OR10P1, STYXL2, EXOC5, MTMR2, DEF6, TIMP2,
SS18, CFAP263, GRIP2, KCTD12, ATPAF1, REEP2, PRPF38B, LAIR2, BLM, HERC2, GLI4, SLC9A6, PCNX2, FAM8A1, MED24, UTP6, CDC14A, LSR, APTX, ROCK1, INPP5B, GAB4, THOC5, FAU, NODAL,
TGOLN2, WRN, SMR3A, LRRC14, ATP5MK, THAP4, PPAT, ACOX1, FIS1, SQSTM1, MBNL1, ATP1B3, OR6C74, RAF1, ZNF189, BANF1, SLC11A1, NME1, SLC25A30, ANXA3, HEPHL1, FEN1, VWA1, TUSC2, TMEM41A,
ZFR, LCE2B, IQSEC3, P4HB, PMM1, REXO4, GIMAP5, TARBP1, NDP, POLE4, POMC, RTN4IP1, POLDIP3, PNPT1, SPINK4, CYP2U1, OMA1, ANKRD24, FCRL4, PA2G4, RAB3C, TRIM47, NDUFB2, ZBTB38, DCUN1D1,
MAPK6, OTOG, GRK3, AP1S2, BRAF, OR4C12, WDR76, CCT2, C1QL3, SYAP1, MYO6, H2BC3, JAML, FLNA, PTPN2, RPL38, FLNB

Low expression (747):
ZNF490, SIL1, PNPO, ECHS1, IRF2, CTNNA1, ETFDH, ARFIP1, MED12, MINPP1, TRAF7, EXOC2, SLC16A13, PIGB, CNOT8, SUFU, TUBGCP2, TSC2, GLCCI1, CDKN2AIP, ZNF473, MVK, SLC1A5, NEK1, ATAD1,
MTG1, HIBADH, STAM2, DNAJA3, BID, KCNAB3, CLCN3, PTEN, RAPGEF2, WRNIP1, ARMCX5, SPCS3, HTATIP2, OGDH, PTPRA, TBC1D17, STUB1, TAC3, FBXO8, TMEM164, NIPBL, RAB14, DNAJC13, IFIT5, DENND4A,
KRTAP19-7, IDH1, FBXW7, MKNK2, GMDS, TMED6, DPP7, CNBD1, INHBC, CTBP1, DNAJC15, GOLGA1, CNOT3, DUSP22, PDCL, CACNG1, ZNF771, ANKFN1, SAP30L, GLUL, SNX1, ALAD, TP53INP1, RAB2A, ZNF547,
STAU2, PIAS1, CCNDBP1, SERPINB6, STAT2, RAI1, PARP16, RHOT1, AMDHD2, FAM120C, PPP2R1A, GFER, ANKMY2, TAS2R16, UBOX5, ZBTB7A, S100B, TXNL1, ZNF791, ZMYND8, RBCK1, SP110, OR51M1, SLC10A7, KCNJ4,
CDH26, CAPS2, PDS5B, RIPOR1, MND1, ATP6V0C, TNKS2, NDUFS1, PTOV1, ELOB, SCRN1, COQ4, ANXA4, CDK9, ZNF781, NCOA2, RAB11FIP3, FECH, GNPTG, OR9G4, CASP3, CCDC70, BDH1, RB1, RHOT2,
PABIR3, CITED2, FBXW5, HES4, INPP5A, DHCR24, CREBBP, WDR55, YTHDF3, MAT2A, SH2D4A, TRIM21, NDFIP1, MID1IP1, HFE, TRERF1, MAN1A1, GGCX, LGALS3, SCD, CRISP1, ZNF416, GALNT7, OR6K3, LIPA,
ZBTB6, ST6GALNAC4, MED25, FOXO4, TM4SF20, RAB7A, EIPR1, HDAC3, TIPE1, ISOC2, NINJ1, CDX4, CDH20, ALG1, VRK3, RTL9, HORMAD2, TBC1D13, FASN, ADAMTS18, UPB1, CLDN17, KCTD6, YAF2, ADCY9,
LRRCC1, WDR24, EPS8, NDST1, VPS16, CEP63, PNPLA2, NDUFA8, NAGPA, MTHFS, UPP2, MAP2K5, MON1B, RP2, ZNFX1, HAO2, LRBA, MAPK8IP3, IFNG, RBM43, CXXC5, OR2AT4, SMPDL3A, NRIP3, MORF4L2,
LRRC43, ZNF141, CCDC92, CHTF18, SOX18, GGH, PTPN13, CHST12, TEKT5, IGF2R, ZNF41, IL7, HOXB4, NDN, KRT34, ADAM10, MRPS34, WASHC5, UAP1L1, LRSAM1, CHD3, HOXC5, RAB11A, ZNF213, SNX13,
USP9Y, IDE, PPIG, USP3, LGALS8, RASL10B, TBL3, CDK5RAP2, WDR7, NDUFA3, CLCN7, ACYP2, LHFPL1, TTC29, TSC22D3, STARD6, IFNB1, NUMA1, GLCE, ADH7, KATNAL2, THRSP, LENG8, SLC38A1, KERA,
MPG, C1QA, B3GALNT1, THAP2, OR8B8, STK35, GAPVD1, HCRT, APPL2, CNNM2, ZNF624, NARS1, PIGQ, HAO1, CBR4, UNC93B1, FAM53B, RPH3AL, MBD6, CTDSP2, GHITM, ZNF597, OR7G2, GRM7, OR8S1,
ALDH16A1, GNE, SLC25A31, PDCD4, MAGEB6, ABCD2, OR9A2, PCDHB3, TRPM4, ZNF638, RNASE11, LUC7L, GADD45B, GLUD2, CCDC22, UROS, ELOA2, CLDND2, TMEM127, GABARAPL2, ZNF444, RBKS, PEX13, XKR6, CCIN,
OR4D2, KMT5C, SYT4, OR52W1, HSPB6, EGR2, RPL13A, RNASEL, RBM10, SIRT6, RTF1, OR9G1, GOLGA3, RERE, CREB1, ZNF432, NEIL3, MSX2, CAPN3, PHF23, WFDC13, SLU7, HMGCR, PLXNA3, MLYCD,
PAPSS2, TMEM132D, ZNF511, ACSL1, PRDM11, FOXA3, OR4P4, ACTR1B, GUSB, CORO1B, UBQLN2, CCDC102B, OTC, CAPZA3, SOX12, SLC38A6, AP2A1, GPR21, DHX58, PLAAT4, ZBTB1, PIK3R4, OR5B12, TAF1B, DDX56,
LEPR, NUBP2, CTCFL, NR3C1, CLDN7, PTPA, MARCHF5, ACTN1, PBX3, TSPYL2, ATP8B3, RREB1, AOAH, PEX14, TSR2, SPATS2, STXBP1, KCNH5, PRMT7, SYF2, UTRN, TXNDC2, NCF4, MYO1C, UCP3,
CA7, PRICKLE2, GAMT, TRIM34, SCAF1, UBE2I, AGA, PTH, UBN1, OR52E8, NUDT18, EPB41L1, NDUFA2, CDC34, MPHOSPH6, L1TD1, GRB10, SLC26A5, ZNF436, KLHL4, CASP14, HBE1, FKBP11, CCNG1, HMGB2,
CDKN1B, NIBAN2, LPIN1, GLUD1, PSMB7, OR4K14, USP48, PDE6D, PHF8, ABCB7, OTX2, PCDHGA2, PORCN, GYS1, HCFC2, RAB1A, RYBP, AHSA2P, HP1BP3, OR13H1, SHMT2, ZMIZ1, PHF14, CYP4V2, NMRAL1,
ATXN2, LENG9, PDE7A, QARS, SYS1, ARID3A, ILK, PRDM2, CDR2L, PPM1M, H2AC21, OR5M8, ZBTB17, CD96, HMGCL, MIER2, MMP8, ASPA, UBE2V1, FBXO6, PPM1A, SPATA2, TSHZ1, MARCHF8, SPATA9,
EIF3F, UBE2L6, MRM1, DNHD1, GRINA, LIPI, PGK1, ZNRF1, PHKG1, HAGHL, ZMAT4, SEC11C, METRN, OGT, SAMHD1, PCBP1, BMPR1A, LRRC20, MRPL13, ZNF350, EIF2AK3, BLVRA, CBLN1, EPN1, TECTA,
LAPTM4A, IL26, ZBTB45, PSEN2, BNIPL, YIPF1, MS4A5, STARD4, RPS3A, ACSS2, MAPK13, MORC3, ITPKA, GLS2, USP33, CCNG2, ELMO2, MYF6, LARGE1, GPKOW, DCP2, UTY, ZCCHC4, RXRA, SRRM2,
TAF1, CCM2, IGBP1, RNF216, ZNF524, DCTN4, PAOX, PPP6C, SREBF1, ZNF616, CKM, CCNJ, MTMR1, C1QTNF4, TMEM105, KLF9, ATRX, BPI, DUSP10, SULT1C2, HMOX2, HOXB7, MSX2P1, TRPC6, TMEM144,
PPID, ATRN, OR51G1, CCNF, TAS2R4, CIZ1, AP1G1, EIF2AK1, OAS1, OR1G1, SLC8A3, SESN1, FADS2, PANK1, ADD3, TBX3, OR2C1, PHOSPHO1, ATP5F1B, ABCA1, HAGH, ICAM4, YWHAB, CYB5R2, PYCARD,
TFPT, DBP, CMBL, DENND2D, DPP8, ZNF304, ACAD10, TPK1, FLYWCH2, PJA1, CADPS2, R3HDML, CYSLTR2, ACSS1, HDHD2, LARP1, TRAV20, ZNF8, DIS3L, CDK2AP2, TCEA3, RNF135, ENO3, LY6G5C, KLHDC1,
PEX7, TULP4, FOXN3, PPP2R2D, FBLN5, CTSO, TOR2A, MAFA, TOP1, RBM3, GATD1, CADM1, IRF3, B3GNT2, PCBP2, TAX1BP1, DMRT2, RGS11, LIG1, LMCD1, URM1, NEDD4, FABP1, RPS6KA5, CARS1,
SCMH1, TLR3, DNASE1L2, MIGA2, CMKLR1, SNX2, DAGLB, POLD1, RUNX1, NTS, LORICRIN, VCPIP1, RPL18, SLC24A1, GIMAP4, RAB40C, VPS13D, SAA4, TBC1D15, HOXB5, ACSL3, CRADD, TAAR8, DENND1A, RFX1,
HCFC1R1, NUDT16, HPDL, CTNNA3, UNKL, TBC1D8B, MKKS, MAPK12, CLIC3, NRK, SLC6A20, BFAR, IL22RA1, TRH, PRKACG, FEM1B, STC2, LHX1, UPRT, CYP2J2, SAP30, ARMCX2, ST8SIA1, NDUFB10, GNA12,
ZNF134, NFYB, COX6C, ZNF79, PITPNM1, PPP1R3C, ACOT8, CSNK1A1, PLRG1, GMEB2, SYNGR3, STN1, BSG, YARS1, MNT, LIPE, PRM1, PLCE1, NPDC1, ARL10, ZMYM3, SLC15A3, TCL6, RAB38, SDC1,
OR6C76, BGN, ISL2, NOD2, LANCL1, CXCL10, TNFSF13B, TOM1L2, TRPV4, SRMS, HSH2D, CXCL12, HOXC4, INGX, XYLT1, PDK4, HMMR, CCNI, RNF128, PCOLCE, SLC67A1, OASL, PON3, TOB1, AMPD3,
GYG2, SARM1, NMNAT3, UCHL1, PPEF1, FBXO42, CYBA, RPA3, RIPK1, PFKFB1, FMNL3, HDAC5, DNAJA4, P2RY10, OR8J3, ZSWIM3, PGR, MX2, ACSM3, IL31, CRISP2, PTGS1, CMYA5, BATF, PIP,
GHR, DYNLRB2, EVI2A, PTX3, CCDC68, OR52E2, ZNF703, SLC7A8, RAB26, TRIM3, CPNE8, ESR1, YPEL4, TFF1, PAQR8, TGFB1I1, UBE2W, SYTL5, OAS2, WDR49, OVCH2, BCAS1

Set: HCC3153
